collagen type I trimer (GO:0005584)
Homo sapiens, miEAA, GO Annotations indirect mature

microRNAs (123):
hsa-let-7g-5p hsa-miR-1184 hsa-miR-124-3p hsa-miR-1249-5p hsa-miR-1253 hsa-miR-1275 hsa-miR-129-5p hsa-miR-1301-3p hsa-miR-133a-3p hsa-miR-1343-5p hsa-miR-143-3p hsa-miR-1587 hsa-miR-1827 hsa-miR-185-5p hsa-miR-2278 hsa-miR-2392 hsa-miR-2467-3p hsa-miR-25-3p hsa-miR-26b-5p hsa-miR-29a-3p hsa-miR-29b-1-5p hsa-miR-29b-3p hsa-miR-29c-3p hsa-miR-3122 hsa-miR-3150b-3p
hsa-miR-3605-5p hsa-miR-3609 hsa-miR-3619-3p hsa-miR-3620-5p hsa-miR-363-5p hsa-miR-3665 hsa-miR-3911 hsa-miR-3913-5p hsa-miR-3942-3p hsa-miR-3978 hsa-miR-412-3p hsa-miR-4251 hsa-miR-4257 hsa-miR-4271 hsa-miR-4306 hsa-miR-4324 hsa-miR-4424 hsa-miR-4433b-3p hsa-miR-4455 hsa-miR-4468 hsa-miR-4492 hsa-miR-4498 hsa-miR-450a-1-3p hsa-miR-4524a-3p hsa-miR-4525
hsa-miR-4533 hsa-miR-4644 hsa-miR-4653-3p hsa-miR-4656 hsa-miR-4660 hsa-miR-4665-5p hsa-miR-4675 hsa-miR-4723-5p hsa-miR-4725-3p hsa-miR-4736 hsa-miR-4741 hsa-miR-4747-5p hsa-miR-4776-5p hsa-miR-4779 hsa-miR-4781-5p hsa-miR-4784 hsa-miR-4786-3p hsa-miR-4800-5p hsa-miR-5001-5p hsa-miR-5008-5p hsa-miR-5010-5p hsa-miR-503-5p hsa-miR-5047 hsa-miR-5091 hsa-miR-516a-3p
hsa-miR-516b-3p hsa-miR-5192 hsa-miR-5196-5p hsa-miR-548ah-5p hsa-miR-569 hsa-miR-5698 hsa-miR-5699-5p hsa-miR-5739 hsa-miR-6090 hsa-miR-625-5p hsa-miR-6513-5p hsa-miR-6515-5p hsa-miR-6745 hsa-miR-6747-5p hsa-miR-6751-5p hsa-miR-6752-5p hsa-miR-6758-5p hsa-miR-6770-5p hsa-miR-6780b-5p hsa-miR-6797-5p hsa-miR-6803-5p hsa-miR-6804-5p hsa-miR-6808-5p hsa-miR-6814-5p hsa-miR-6825-5p
hsa-miR-6829-5p hsa-miR-6842-5p hsa-miR-6847-5p hsa-miR-6856-5p hsa-miR-6870-5p hsa-miR-6880-5p hsa-miR-6893-5p hsa-miR-6894-5p hsa-miR-7106-5p hsa-miR-7109-5p hsa-miR-7110-5p hsa-miR-7111-5p hsa-miR-7114-5p hsa-miR-7154-3p hsa-miR-7162-5p hsa-miR-762 hsa-miR-765 hsa-miR-766-5p hsa-miR-7847-3p hsa-miR-874-5p hsa-miR-887-5p hsa-miR-939-5p hsa-miR-940
